gap junction channel activity
Homo sapiens, Harmonizome dataset GO Molecular Function Annotations 2025

A wide pore channel activity that enables a direct cytoplasmic connection from one cell to an adjacent cell. The gap junction can pass large solutes as well as electrical signals between cells. Gap junctions consist of two gap junction hemi-channels, or connexons, one contributed by each membrane through which the gap junction passes. (Gene Ontology, GO_0005243)

Link: http://amigo.geneontology.org/amigo/term/GO:0005243
Set type: molecular function
Association: gene-molecular function associations from curated gene annotations
Measurement: association by literature curation

Genes (23):
- GJA10 (gap junction protein alpha 10)
- GJA4 (gap junction protein alpha 4)
- GJA1 (gap junction protein alpha 1)
- GJB2 (gap junction protein beta 2)
- GJA3 (gap junction protein alpha 3)
- GJC3 (gap junction protein gamma 3)
- GJD4 (gap junction protein delta 4)
- GJB4 (gap junction protein beta 4)
- GJE1 (gap junction protein epsilon 1)
- GJB5 (gap junction protein beta 5)
- PANX3 (pannexin 3)
- GJB1 (gap junction protein beta 1)
- GJD2 (gap junction protein delta 2)
- GJB7 (gap junction protein beta 7)
- GJB6 (gap junction protein beta 6)
- GJA5 (gap junction protein alpha 5)
- GJA9 (gap junction protein alpha 9)
- GJC2 (gap junction protein gamma 2)
- GJD3 (gap junction protein delta 3)
- GJA8 (gap junction protein alpha 8)
- PANX1 (pannexin 1)
- GJB3 (gap junction protein beta 3)
- PANX2 (pannexin 2)
